GO term: serotonin biosynthetic process
Species: Caenorhabditis elegans
Database: Gene Ontology annotations
Description: The chemical reactions and pathways resulting in the formation of serotonin (5-hydroxytryptamine), a monoamine neurotransmitter occurring in the peripheral and central nervous systems, also having hormonal properties.
Identifier: GO:0042427
Synonyms: serotonin anabolism; serotonin biosynthesis; serotonin formation; serotonin synthesis
Parent terms: is a serotonin metabolic process; is a indole-containing compound biosynthetic process; is a phenol-containing compound biosynthetic process; is a primary amino compound biosynthetic process
Aspect: biological process
Evidence codes: IBA biological aspect of ancestor; IDA direct assay; IMP mutant phenotype

Genes annotated directly (8):
- daf-19 (RFX-like transcription factor daf-19): acts upstream of or within, IMP PMID:23505381
- atf-7 (Transcription factor atf-7): acts upstream of or within, IMP PMID:23505381
- lim-4 (LIM/homeobox protein lim-4): involved in, IMP PMID:16168406
- pah-1 (Phenylalanine-4-hydroxylase): involved in, IBA
- basl-1 (Aromatic-L-amino-acid decarboxylase): involved in, IBA
- bas-1 (Aromatic-L-amino-acid decarboxylase): involved in, IDA PMID:15287963; IBA
- unc-43 (Calcium/calmodulin-dependent protein kinase II association-domain domain-containing protein;Calcium/calmodulin-dependent protein kinase type II): acts upstream of or within, IMP PMID:23505381
- tir-1 (ADP-ribosyl cyclase/cyclic ADP-ribose hydrolase;NAD(+) hydrolase tir-1;Sterile alpha and TIR motif-containing protein 1): acts upstream of or within, IMP PMID:23505381
